CSNK1E
Homo sapiens, Harmonizome dataset KEA Substrates of Kinases

casein kinase 1, epsilon. The protein encoded by this gene is a serine/threonine protein kinase and a member of the casein kinase I protein family, whose members have been implicated in the control of cytoplasmic and nuclear processes, including DNA replication and repair. The encoded protein is found in the cytoplasm as a monomer and can phosphorylate a variety of proteins, including itself. This protein has been shown to phosphorylate period, a circadian rhythm protein. Two transcript variants encoding the same protein have been found for this gene. [provided by RefSeq, Feb 2014] (NCBI Entrez Gene Database, 1454)

Link: http://www.ncbi.nlm.nih.gov/gene/1454
Set type: kinase
Association: substrate-kinase associations from low-throughput or high-throughput phosphoproteomics data
Measurement: association by data aggregation

Genes (138):
ABCF1, AHNAK, ANK2, AP3B2, APC, ATN1, AVEN, BAZ1B, BID, BRD3, BSN, CAMK2A, CASQ2, CDC16, CDC34, CDH1, CDK5, CEP41, CHEK2, CHMP3, CHRM2, CLIP1, CNKSR2, CSNK1E, CTNNA2,
CTNNB1, CTNND1, DDX21, DDX24, DKC1, DLGAP1, DLGAP2, DMTN, DNMT1, DVL1, DVL2, EEF2, EIF2B5, EIF3B, EIF4B, EIF4EBP1, EIF5, EIF5B, EPB41L3, ERCC5, FBXO38, FGA, FPR1, G3BP1, GTF2A1,
GTSE1, HDAC1, HDAC2, HDGF, HNRNPC, HOXB6, HSP90AA1, HSP90AB1, HTATSF1, IGFBP1, ITIH2, KIF1B, KIF21A, KRT8, LGALS3, LRP6, MAP1B, MAX, MDC1, MFAP1, MGP, MYB, MYL9, NACA, NAF1,
NDRG1, NEFL, NEFM, NFATC3, NFKB2, NPM1, NPR2, OCLN, OSBP, PAK2, PALM, PDAP1, PER1, PER2, PER3, PGRMC1, PKN2, PKP3, PPIG, PPP1R1B, PRKAR2A, PRKD2, PRP4K, PRPF40A, PSEN2,
PSIP1, PTPRC, PURB, RIMS1, ROCK2, RPS6KA3, RRP12, RSL1D1, RTN4, SAFB2, SCAF11, SEMA5A, SF3B2, SHANK2, SLC18A2, SLC39A7, SMARCA2, SMN1, SNAI1, SNN, SRRM1, SRRM2, STK4, SYNRG, TAF3,
TCOF1, TELO2, TFIP11, THRAP3, TJP2, TOP2B, TP53, USP34, VIPAS39, VPS72, YWHAQ, YWHAZ, ZBED3
